Organism: Homo sapiens
Source: miEAA, miRTarBase mature

microRNAs (1):
- hsa-miR-92b-3p

microRNA set: DEXI
